Therapeutic Target Database, clinical trial target

Drugs by highest clinical status
Phase 2: IMGN901 (modulator)
Phase 1: FGLL (modulator)
Terminated: ERIC-1 (antagonist)

Class: Immunoglobulin
Target: Neural cell adhesion molecule (NCAM)
